Organism: Schizosaccharomyces pombe
Source: PomBase single-locus phenotype annotations

Genes whose perturbation gives this phenotype (11):
- cut8 (nuclear proteasome tethering factor Cut8): cut8-563 (amino_acid_mutation, Not assayed or wild type, microscopy) PMID:12006658; cut8(1-72) (partial_amino_acid_deletion, Overexpression, microscopy) PMID:24710126
- dcr1 (dicer): dcr1-Y1348A,N1344A,S1349A (amino_acid_mutation, Not assayed or wild type, microscopy) PMID:21847092
- dsh1 (protein dsh1): dsh1delta276-295 (partial_amino_acid_deletion, Not assayed or wild type, microscopy) PMID:22895252
- mad1 (mitotic spindle checkpoint protein Mad1): mad1delta (deletion, microscopy) PMID:11950879
- mts4 (proteasome regulatory particle base subunit RPN1): mts4-1 (unknown, Not assayed or wild type, microscopy) PMID:12006658
- nup132 (nucleoporin, WD repeat Nup132): nup132delta (deletion, microscopy) PMID:38917328; nup132delta (deletion, microscopy) PMID:26221037
- nup60 (nucleoporin Nup60): nup60delta (deletion, microscopy) PMID:38917328
- rae1 (nucleoporin Rae1): rae1-deltaC-term (partial_amino_acid_deletion, Not assayed or wild type, microscopy) PMID:9301023
- rpn11 (proteasome regulatory particle lid subunit RPN11): pad1-1 (amino_acid_mutation, Not assayed or wild type, microscopy) PMID:12006658
- rpt2 (proteasome regulatory particle base subunit RPT2): mts2-1 (unknown, Not assayed or wild type, microscopy) PMID:12006658
- rpt3 (proteasome regulatory subunit Rpt3): rpt3-1 (partial_amino_acid_deletion, Not assayed or wild type, microscopy) PMID:24710126

Phenotype: abolished protein localization to nuclear periphery
A cell phenotype observed in the vegetative growth phase of the life cycle in which the localization of a protein to the nuclear periphery is abolished.
Identifier: FYPO:0002568
Synonyms: abolished protein localisation to nuclear periphery; abolished protein localization to nuclear periphery during vegetative growth; protein localization to nuclear periphery abolished
Parent terms: is a abolished protein localization to nucleus during vegetative growth; is a abnormal protein localization to nuclear periphery
